Organism: Xenopus tropicalis
Source: Gene Ontology annotations
Aspect: molecular function
Evidence codes: IBA biological aspect of ancestor

Genes annotated directly: enables, IBA (4):
p2ry4, LOC116406441, LOC100491797, LOC100489852

GO term: G protein-coupled UTP receptor activity
Combining with a nucleotide and transmitting the signal to a heterotrimeric G-protein complex to initiate a change in cell activity, activated by UTP.
Identifier: GO:0045030
Parent terms: is a G protein-coupled pyrimidinergic nucleotide receptor activity
